Organism: Homo sapiens
Source: CellMarker 2.0
Tissue: Gastrointestinal tract
Condition: Gallbladder Carcinoma

Marker genes (1):
- PROM1 (prominin 1): reported as CD133; experiment (PMID 26910892)

Cell type: Stem cell, Gastrointestinal tract, Gallbladder Carcinoma
Cell Ontology: CL:0000034
Papers: CD133 promotes gallbladder carcinoma cell migration through activating Akt phosphorylation. Oncotarget 2016 (PMID 26910892)
